Organism: Homo sapiens
Source: Harmonizome dataset HPO Gene-Disease Associations
Set type: phenotype
Association: gene-phenotype associations by mapping disease genes to disease phenotypes
Measurement: association by data aggregation

Genes (64):
- AP1S2 (adaptor related protein complex 1 subunit sigma 2)
- AP4E1 (adaptor related protein complex 4 subunit epsilon 1)
- ARID1A (AT-rich interaction domain 1A)
- ARID1B (AT-rich interaction domain 1B)
- CCBE1 (collagen and calcium binding EGF domains 1)
- DOCK7 (dedicator of cytokinesis 7)
- ERCC1 (ERCC excision repair 1, endonuclease non-catalytic subunit)
- FAM111A (FAM111 trypsin like peptidase A)
- FAT4 (FAT atypical cadherin 4)
- FIG4 (FIG4 phosphoinositide 5-phosphatase)
- FLII (FLII actin remodeling protein)
- FREM1 (FRAS1 related extracellular matrix 1)
- GLI2 (GLI family zinc finger 2)
- HDAC6 (histone deacetylase 6)
- KCNK9 (potassium two pore domain channel subfamily K member 9)
- KIF7 (kinesin family member 7)
- KIFBP (kinesin family binding protein)
- LARP7 (La ribonucleoprotein 7, transcriptional regulator)
- LETM1 (leucine zipper and EF-hand containing transmembrane protein 1)
- LRP4 (LDL receptor related protein 4)
- MAN1B1 (mannosidase alpha class 1B member 1)
- MED12 (mediator complex subunit 12)
- MEF2C (myocyte enhancer factor 2C)
- MEIS2 (Meis homeobox 2)
- NELFA (negative elongation factor complex member A)
- NEXMIF (neurite extension and migration factor)
- NFIX (nuclear factor I X)
- NOG (noggin)
- NSD2 (nuclear receptor binding SET domain protein 2)
- NSUN2 (NOP2/Sun RNA methyltransferase 2)
- OPHN1 (oligophrenin 1)
- PIGL (phosphatidylinositol glycan anchor biosynthesis class L)
- PIGV (phosphatidylinositol glycan anchor biosynthesis class V)
- PITX2 (paired like homeodomain 2)
- PQBP1 (polyglutamine binding protein 1)
- RAB18 (RAB18, member RAS oncogene family)
- RAB3GAP1 (RAB3 GTPase activating protein catalytic subunit 1)
- RAB3GAP2 (RAB3 GTPase activating non-catalytic protein subunit 2)
- RAI1 (retinoic acid induced 1)
- ROR2 (ROR family WNT receptor 2)
- RUNX2 (RUNX family transcription factor 2)
- SH3PXD2B (SH3 and PX domains 2B)
- SHH (sonic hedgehog signaling molecule)
- SMAD4 (SMAD family member 4)
- SMARCA4 (SWI/SNF related BAF chromatin remodeling complex subunit ATPase 4)
- SMARCB1 (SWI/SNF related BAF chromatin remodeling complex subunit B1)
- SMARCE1 (SWI/SNF related BAF chromatin remodeling complex subunit E1)
- SMS (spermine synthase)
- SOX11 (SRY-box transcription factor 11)
- SRCAP (Snf2 related CREBBP activator protein)
- TBC1D20 (TBC1 domain family member 20)
- TBX1 (T-box transcription factor 1)
- TCF4 (transcription factor 4)
- TCTN3 (tectonic family member 3)
- TFAP2B (transcription factor AP-2 beta)
- TMEM237 (transmembrane protein 237)
- TMEM70 (transmembrane protein 70)
- TRAPPC9 (trafficking protein particle complex subunit 9)
- TWIST2 (twist family bHLH transcription factor 2)
- UBE3B (ubiquitin protein ligase E3B)
- UPF3B (UPF3B regulator of nonsense mediated mRNA decay)
- VPS13B (vacuolar protein sorting 13 homolog B)
- WNT5A (Wnt family member 5A)
- ZDHHC9 (zDHHC palmitoyltransferase 9)

Set: short philtrum
Distance between nasal base and midline upper lip vermilion border more than 2 SD below the mean. Alternatively, an apparently decreased distance between nasal base and midline upper lip vermilion border. (Human Phenotype Ontology, HP_0000322)
Link: http://compbio.charite.de/hpoweb/showterm?id=HP:0000322
